Organism: Homo sapiens
Source: Harmonizome dataset NURSA Protein Complexes
Set type: protein complex
Association: protein-protein complex associations by identification of protein in complex recovered using IP-MS
Measurement: protein complex by immuno-precipitation followed by mass spectrometry

Genes (236):
A2M ACTB ACTC1 ACTL6A ACTN4 AKNA ALDOA ALPI AMY1B ANP32B ANP32E ANXA1 ANXA2 ANXA5 ARHGEF2 ARID2 ASNS BCAS2 C3 CAPG CBR1 CCAR1 CCAR2 CCT4 CCT5
CCT7 CDC5L CDSN CKAP5 CLTC COPZ1 CRBN CSTA DCD DDB1 DDX17 DDX23 DDX3X DDX3Y DDX46 DDX5 DDX50 DHX15 DHX9 DIDO1 DSG1 DSP DYNC1H1 EEF1A2 EEF1B2P3
EEF1G EEF2 EFTUD2 EIF4ENIF1 ELOA ELOC ENO1 EPRS1 EXOSC10 EZR FASN FIP1L1 FLG2 GAPDH GARS1 GNL3L GPI GTF2I GTF3C2 GTPBP1 GTSE1 H2AC8 H2BC10 HLTF HNRNPH2
HNRNPK HNRNPM HNRNPR HNRNPU HP HRNR HSP90AA1 HSP90AB1 HSP90B1 HSPA1B HSPA1L HSPA2 HSPA4 HSPA5 HSPA8 HSPB1 HSPD1 IGFBP3 ILF3 IQGAP1 KARS1 KIF23 KPNB1 KPRP LAS1L
LDHA LDHB LMNA LOC100128551 LYZ MAGED2 MATR3 MDC1 MKI67 MTHFD1 MTREX MYL6 MYL9 NDRG1 NHP2 NONO NPEPPS NPM1 NQO1 NUMA1 PACS1 PARP1 PAXBP1 PBRM1 PCMT1
PCNA PEBP1 PFKP PFN1 PGK1 PHGDH PKM PLIN3 POLR1A POLR1G PPIA PPIB PRDX1 PRDX2 PRDX5 PRKDC PRPF4 PRPF40A PSMB3 PSMD2 PTBP1 PTMS RAB1B RACGAP1 RAVER1
RBM25 RBM39 RBMXL1 RFC1 RFC3 RIF1 RIMBP3B RO60 RPL10A RPL11 RPL15 RPL19 RPL21 RPL22 RPL23A RPL24 RPL31 RPL7 RPL8 RPLP0 RPLP1 RPLP2 RPS14 RPS16 RPS24
RPS27A RPS3A RPS4Y1 RPS8 RUVBL1 RUVBL2 S100A9 SEPTIN10 SEPTIN2 SEPTIN6 SEPTIN7 SEPTIN9 SERPINA1 SF3B2 SF3B3 SFPQ SMARCC1 SMG5 SMG7 SNRPD2 SNRPD3 SNRPE SOD1 SP1 SRP14
SSRP1 STAT3 STMN1 TAGLN2 TBL3 TCERG1 TCOF1 TKT TOP1 TOP2A TOP2B TP53BP1 TPI1 TPM3 TPM4 TPP2 TPR TUBA1B TUBA3E TUBB TXNRD1 U2AF1 U2AF2 UBA1 UBTF
VARS1 VIM VIRMA VPS13D WTAP XRCC6 YWHAB YWHAE YWHAZ ZMYM1 ZNF148

Set: BL1936 (SMG5)
